Gene set: MP:0001362 abnormal anxiety-related response
Species: Mus musculus
Database: Enrichr library MGI Mammalian Phenotype 2017
Set type: genes associated with a phenotype

Genes (19):
Htr2a, Fmr1, Clcn6, Olfm2, Cyfip2, Serpini1, Usp46, Dlg4, Cyfip1, Bace1, Slc6a4, Oxt, Cplx2, Grm3, Scube3, Pdyn, Crhr1, Grin1, Grm2
